Organism: Caenorhabditis elegans
Source: Gene Ontology annotations
Aspect: cellular component
Evidence codes: IDA direct assay

Genes annotated directly (7):
- cav-1 (Caveolin;Caveolin-1): located in, IDA PMID:17913784; IDA PMID:18765566
- rab-11.1 (Ras-related protein rab-11.1): located in, IDA PMID:18765566
- rab-6.1 (Ras-related protein rab-6.1): located in, IDA PMID:22992455
- sep-1 (Separin homolog sep-1): located in, IDA PMID:17913784; IDA PMID:21878498
- snb-1 (Synaptobrevin-1): located in, IDA PMID:18765566
- syx-4 (Putative syntaxin-4): located in, IDA PMID:18765566
- ugtp-1 (UDP-galactose translocator 1): located in, IDA PMID:17913784

GO term: cortical granule
A secretory vesicle that is stored under the cell membrane of an egg. These vesicles fuse with the egg plasma membrane as part of egg activation and are part of the block to polyspermy.
Identifier: GO:0060473
Parent terms: is a secretory granule
